Relations of Homo sapiens HSP90AB3P in curated interaction databases, through Pathway Commons

HSP90AB3P interacts with AGO3 (IntAct/BioGRID) [PMID 26186194, 28514442, 33961781]; AKT1 (IntAct/BioGRID) [PMID 31980649]; AKT3 (IntAct/BioGRID) [PMID 28514442, 33961781]; AMHR2 (BioGRID) [PMID 33961781]; ANKMY2 (IntAct/BioGRID) [PMID 28514442, 33961781]; ANLN (BioGRID) [PMID 31586073]; ARAF (IntAct/BioGRID) [PMID 31980649]; AURKB (BioGRID) [PMID 31586073]; AURKC (IntAct/BioGRID) [PMID 26186194, 28514442, 33961781]; AXL (IntAct/BioGRID) [PMID 31980649]; BLK (IntAct/BioGRID) [PMID 31980649]; BMX (IntAct/BioGRID) [PMID 31980649]; BRAF (IntAct/BioGRID) [PMID 31980649]; BTK (IntAct/BioGRID) [PMID 28514442, 33961781]; CAMK4 (IntAct/BioGRID) [PMID 32707033]; CCDC117 (BioGRID) [PMID 33961781]; CDC37 (BioGRID) [PMID 33961781]; CDK11A (IntAct/BioGRID) [PMID 28514442, 33961781]; CDK13 (IntAct/BioGRID) [PMID 26186194, 28514442, 33961781]; CDK15 (IntAct/BioGRID) [PMID 26186194, 28514442, 33961781]; CDK4 (IntAct/BioGRID) [PMID 26186194, 28514442, 33961781]; CDK7 (IntAct/BioGRID) [PMID 26186194, 28514442, 33961781]; CDK9 (IntAct/BioGRID) [PMID 26186194, 28514442, 33961781]; CDKL1 (IntAct/BioGRID) [PMID 28514442, 33961781]; CDKL4 (IntAct/BioGRID) [PMID 26186194, 28514442, 33961781].
HSP90AB3P interacts with CHMP4B (BioGRID) [PMID 31586073]; CHMP4C (BioGRID) [PMID 31586073]; CIT (BioGRID) [PMID 31586073]; CLK3 (IntAct/BioGRID) [PMID 28514442, 33961781]; CLTA (BioGRID) [PMID 35271311]; COX15 (IntAct) [PMID 29128334]; CRY2 (BioGRID) [PMID 25756610]; CUL3 (IntAct/BioGRID) [PMID 26949739]; DDX39A (BioGRID) [PMID 32393512]; DLD (IntAct) [PMID 29128334]; DLST (IntAct) [PMID 29128334]; DNM1L (IntAct) [PMID 29128334]; EGFR (IntAct/BioGRID) [PMID 31980649]; ESR2 (IntAct) [PMID 25604459]; FGFR1 (IntAct/BioGRID) [PMID 31980649]; FGR (IntAct/BioGRID) [PMID 31980649]; FTL (BioGRID) [PMID 22939629]; FYN (IntAct/BioGRID) [PMID 28514442, 33961781]; GBP2 (IntAct/BioGRID) [PMID 28514442, 33961781]; GPAT2 (BioGRID) [PMID 33961781]; GRK7 (BioGRID) [PMID 33961781]; GUCY2D (BioGRID) [PMID 33961781]; HCK (IntAct/BioGRID) [PMID 31980649]; HSD17B10 (IntAct) [PMID 29128334]; HSP90AA1 (BioGRID) [PMID 22939629, 33961781].
HSP90AB3P interacts with HSP90AB1 (BioGRID) [PMID 33961781]; INSRR (BioGRID) [PMID 33961781]; ITK (IntAct/BioGRID) [PMID 28514442, 33961781]; JUN (IntAct) [PMID 25609649]; KIAA1549 (BioGRID) [PMID 31980649]; KIF14 (BioGRID) [PMID 31586073]; KIF23 (BioGRID) [PMID 31586073]; LARP7 (BioGRID) [PMID 29845934]; LCK (IntAct/BioGRID) [PMID 31980649]; LYN (IntAct/BioGRID) [PMID 31980649]; MAP1B (BioGRID) [PMID 35777956]; MAP2K2 (IntAct/BioGRID) [PMID 28514442, 33961781]; MTMR8 (BioGRID) [PMID 28675297]; MYLK2 (IntAct/BioGRID) [PMID 31980649]; MYLK4 (IntAct/BioGRID) [PMID 26186194, 28514442, 33961781]; NEK4 (IntAct/BioGRID) [PMID 27173435]; NFKB1 (IntAct) [PMID 25609649]; NME1 (IntAct/BioGRID) [PMID 31980649]; NUAK2 (IntAct/BioGRID) [PMID 28514442, 33961781]; PDHA1 (IntAct) [PMID 29128334]; PINK1 (BioGRID) [PMID 33961781]; PLD2 (BioGRID) [PMID 35007762]; PLEKHA4 (BioGRID) [PMID 31091453]; PRKCE (BioGRID) [PMID 33961781]; PTGES3 (BioGRID) [PMID 33961781].
HSP90AB3P interacts with PTK6 (IntAct/BioGRID) [PMID 31980649]; RAF1 (IntAct/BioGRID) [PMID 31980649, 37045861]; RECQL4 (BioGRID) [PMID 29229926]; RICTOR (BioGRID) [PMID 35973513]; RPS6KA4 (BioGRID) [PMID 33961781]; RUFY1 (BioGRID) [PMID 36282215]; SDHA (IntAct) [PMID 29128334]; SGK2 (BioGRID) [PMID 33961781]; SMYD3 (IntAct/BioGRID) [PMID 26186194, 28514442, 33961781]; SOAT1 (IntAct) [PMID 29128334]; SOCS1 (IntAct/BioGRID) [PMID 31980649]; SOD1 (IntAct) [PMID 29128334]; SOX2 (BioGRID) [PMID 34732716]; SPRTN (BioGRID) [PMID 33567341]; SRMS (BioGRID) [PMID 33961781]; STIP1 (IntAct/BioGRID) [PMID 28514442, 33961781]; STK11 (IntAct/BioGRID) [PMID 28514442, 33961781]; STK35 (IntAct/BioGRID) [PMID 28514442, 33961781]; TFCP2 (BioGRID) [PMID 31501420]; TNK2 (IntAct/BioGRID) [PMID 28514442, 31980649, 33961781]; TSSK6 (BioGRID) [PMID 33961781]; TTC4 (IntAct/BioGRID) [PMID 26186194, 28514442, 33961781]; UBL4A (BioGRID) [PMID 23246001]; UNC45B (BioGRID) [PMID 33961781]; USP11 (BioGRID) [PMID 33567341].
HSP90AB3P interacts with VAMP5 (BioGRID) [PMID 33961781]; VDAC1 (IntAct) [PMID 29128334]; WWOX (BioGRID) [PMID 30619736]; YAP1 (BioGRID) [PMID 31501420]; YES1 (IntAct/BioGRID) [PMID 28514442, 31980649, 33961781].